GRID1 (Homo sapiens): relations recorded in curated interaction databases

GRID1 interacts with ATF2 (BIND) [PMID 15546613]; CLEC12B (BioGRID) [PMID 33961781]; CTNNB1 (BIND) [PMID 15592430, 15829968]; DEF6 (IntAct/BioGRID) [PMID 26186194, 28514442, 33961781]; DLG2 (HPRD) [PMID 10234023]; E2F1 (BIND) [PMID 10766737, 11799067]; E2F3 (BIND) [PMID 10766737]; E2F4 (BIND) [PMID 10766737, 11799067, 15525513, 15782160]; EGFR (BioGRID) [PMID 28065597]; EML1 (HPRD) [PMID 11829466]; GOPC (HPRD) [PMID 12372286]; GRIA1 (BioGRID) [PMID 33961781]; HBB (IntAct/BioGRID) [PMID 28514442, 33961781]; HTR3A (IntAct/BioGRID) [PMID 28514442, 33961781]; JUN (BIND) [PMID 15546613, 16007074]; KAT5 (BIND) [PMID 15829968]; KLRC1 (BioGRID) [PMID 33961781]; LGALS1 (BioGRID) [PMID 33961781]; LILRA6 (BioGRID) [PMID 32296183]; LILRB3 (BioGRID) [PMID 32296183]; MBD2 (BIND) [PMID 14633992]; MBD3 (BIND) [PMID 14633992]; MTDH (BioGRID) [PMID 22199357]; NRF1 (BIND) [PMID 15525513]; PDGFRA (BioGRID) [PMID 33961781].
GRID1 interacts with RBL2 (BIND) [PMID 15525513]; RUVBL2 (BIND) [PMID 15829968]; SERPINB13 (BIND) [PMID 15829968]; TAF1 (BIND) [PMID 15988478]; TCTN2 (IntAct/BioGRID) [PMID 28514442, 33961781]; TOP3B (BioGRID) [PMID 35748872]; TP63 (BIND) [PMID 15944736].